Disease: Yunis-Varon syndrome
Species: Homo sapiens
Database: Alliance of Genome Resources disease annotations
Description: A syndrome characterized by skeletal defects, including cleidocranial dysplasia and digital anomalies, and severe neurologic involvement with neuronal loss. Enlarged cytoplasmic vacuoles are found in neurons, muscle, and cartilage. It is usually lethal in infancy and has material basis in homozygous or compound heterozygous mutation in the FIG4 gene on chromosome 6q21.
Identifier: DOID:0060589
Synonyms: cleidocranial dysplasia-micrognathia-absent thumbs syndrome; cleidocranial dysplasia with micrognathia, absent thumbs, and distal aphalangia; YVS
Parent terms: is a autosomal recessive disease; is a cleidocranial dysplasia; is a ectodermal dysplasia; is a syndrome; is a Micrognathism; is a Congenital Limb Deformities
Evidence codes: IAGP association of genotype and phenotype; IEA electronic annotation

Associated genes (1):
- FIG4 (FIG4 phosphoinositide 5-phosphatase): implicated, IAGP | implicated via orthology, IEA based on FIG4 (Sce), Fig4 (Mmu)
